Parasponia rigida: curated Gene Ontology annotations
Source: UniProt-GOA
Evidence codes: ISS sequence or structural similarity

cytoplasm (cellular component, GO:0005737)
- P68169 (Anaerobic nitrite reductase): located in, ISS

nucleus (cellular component, GO:0005634)
- P68169: located in, ISS
